Disease: familial restrictive cardiomyopathy 1
Species: Xenopus laevis
Database: Alliance of Genome Resources disease annotations
Description: A restrictive cardiomyopathy that has material basis in heterozygous mutation in the TNNI3 gene on chromosome 19q13.42.
Identifier: DOID:0111425
Synonyms: RCM1; restrictive cardiomyopathy 1
Parent terms: is a restrictive cardiomyopathy
Evidence codes: IEA electronic annotation

Associated genes (2):
- tnni3.L (troponin I3, cardiac type L homeolog): implicated via orthology, IEA based on TNNI3 (Hsa)
- tnni3.S (troponin I3, cardiac type S homeolog): implicated via orthology, IEA based on TNNI3 (Hsa)
